Organism: Homo sapiens
Source: ChEA3, Enrichr query co-occurrence library
Content: the 300 genes that most often appear with the factor in gene lists submitted for enrichment analysis

Co-occurring genes (299):
DUSP6, EGR1, ETV5, NCOA3, CCND1, PXDN, BHLHE40, FOS, DUSP4, AURKB, LRIG1, VCAN, RGS2, NFIB, MEF2C, DLEC1, HOOK2, JUN, DDIT4, CADM1, ETS1, SERPINB8, FN1, THBS1, TCF7L2,
FGFR1, PHLDA1, TRIB2, SPRY4, SOCS2, PLPP3, DPYSL2, HOOK1, DDR2, HMGA2, ETV4, DPYSL3, SOX4, CCN2, SEMA3A, ELOVL6, MYC, IGFBP3, IGFBP5, NFIA, MEIS2, RUNX1T1, SERPINE2, TRPS1, SATB1,
CCND2, NRP1, EPHA4, ID2, PBX1, AKAP12, SPRY2, PCDH7, CADPS2, PTP4A3, CDKN1A, SGK1, TNC, HDAC9, GATD3, NR4A2, CXXC1, CDH11, SOX2, ARL4C, LPAR1, SFRP1, TGFB2, NCAM1, FANCA,
PTPRD, SLIT2, ENPP2, NELL2, TGFBR2, ABCA1, FAT1, ANK3, PDPK1, FYN, PLA2G4A, MEST, IER3, SEMA5A, TXNIP, EPAS1, PDGFRA, MAF, SOX9, LIFR, SULF1, HTRA1, EFNB2, TIMP3, MME,
KIT, NR2F1, ID4, EPHA3, PDGFC, PRNP, NR2F2, NREP, CACNA1A, SLC1A3, METAP2, NR3C1, PTGS2, GJA1, ALCAM, CDH2, FHL2, HIF1A, KLF6, EFNA5, GLI2, COL1A1, SEMA6A, PCDHB16, EGFR,
ITGB8, CXCR4, KLF4, ENC1, ZEB2, CACNA2D1, PIK3R1, TRIB1, SPRY1, EDNRA, MAP1B, HHAT, APBB2, VAV3, PPARG, SEMA6D, COL4A1, FGFR2, CRIM1, CDK6, TGFBI, SOX5, CPE, MYCBP2, CHD6,
CHEK2, EDNRB, NT5E, GDF15, ID3, CHN1, TGM2, ADGRL2, KCTD12, ADAMTS1, SULF2, APOE, PSD3, CNTN1, NRCAM, ITGA6, FZD1, SORBS2, TIAM1, MMP16, GHR, LIMCH1, KITLG, PTN, JAG1,
TIMP2, CXCL12, DOCK4, NTRK2, ROBO1, PEG10, SYT1, ARID5B, BCL11A, INHBA, EBF1, EDIL3, MEIS1, RORA, SLC8A1, FLRT2, EMP1, PKN1, CAV1, ID1, DTNA, DCLK1, CFH, CCN1, PRDM1,
CELSR1, PMEPA1, IGFBP4, CDK14, MLF2, PLK2, CD44, RGS4, TINAGL1, KIF5C, DAB2, BDNF, NAV3, HMOX1, SLC6A15, PLXNA2, FOXP1, FSTL1, TFPI, PDE4B, SMIM29, ITGB5, TNFRSF21, PLPPR3, MGLL,
KCNMA1, SNCA, DST, FZD9, TPM1, BCL6, BCL2, SLC7A11, BMP4, PDGFA, CXCL10, PIK3R3, SEMA3C, PXMP2, BAMBI, ATF3, SELENOP, PRKCSH, KLF9, PLCB4, TOP2A, MAFB, ANK2, GAS7, CEBPD,
LTBP1, MET, FBN1, GNG2, RND3, GNAI1, DCN, SPARC, PROS1, THBS2, PMAIP1, ST3GAL5, NAV2, MMP2, HEY1, CLU, GEM, SMAD3, SPOCK1, DUSP5, PLCB1, CA2, ITM2C, EPHA7, ZFP36L1,
RUNX1, GPRC5B, LAMA4, PDE5A, NR4A1, CALD1, ERBB3, WNT5A, RAI14, ANK1, CREB5, PROX1, S100A4, PPARGC1A, MYLK, STAT1, CCNA2, CITED2, PTCH1, TNFRSF19, EYA1, VIM, BASP1, SERPINE1

Transcription factor: ETV1 (ETS variant transcription factor 1)
